microRNA set: intraciliary transport particle A (GO:0030991)
Species: Homo sapiens
Database: miEAA, GO Annotations indirect mature

microRNAs (61):
- hsa-miR-125b-2-3p
- hsa-miR-1273h-5p
- hsa-miR-141-5p
- hsa-miR-149-3p
- hsa-miR-1827
- hsa-miR-218-5p
- hsa-miR-22-3p
- hsa-miR-30b-3p
- hsa-miR-30c-1-3p
- hsa-miR-30c-2-3p
- hsa-miR-3121-3p
- hsa-miR-3122
- hsa-miR-3130-3p
- hsa-miR-3163
- hsa-miR-3165
- hsa-miR-335-5p
- hsa-miR-340-5p
- hsa-miR-3665
- hsa-miR-3681-5p
- hsa-miR-3689a-3p
- hsa-miR-3689b-3p
- hsa-miR-3689c
- hsa-miR-383-3p
- hsa-miR-3913-5p
- hsa-miR-3974
- hsa-miR-4457
- hsa-miR-450a-1-3p
- hsa-miR-4528
- hsa-miR-4633-3p
- hsa-miR-4728-5p
- hsa-miR-4736
- hsa-miR-4793-3p
- hsa-miR-5007-3p
- hsa-miR-513b-5p
- hsa-miR-544a
- hsa-miR-558
- hsa-miR-5692a
- hsa-miR-6080
- hsa-miR-6089
- hsa-miR-624-3p
- hsa-miR-6500-5p
- hsa-miR-6513-5p
- hsa-miR-6738-3p
- hsa-miR-6779-5p
- hsa-miR-6780a-5p
- hsa-miR-6785-5p
- hsa-miR-6788-5p
- hsa-miR-6799-5p
- hsa-miR-6808-5p
- hsa-miR-6849-5p
- hsa-miR-6866-5p
- hsa-miR-6874-5p
- hsa-miR-6883-5p
- hsa-miR-6893-5p
- hsa-miR-7106-5p
- hsa-miR-7977
- hsa-miR-887-5p
- hsa-miR-92a-3p
- hsa-miR-93-3p
- hsa-miR-940
- hsa-miR-95-5p
